Factor: ING2 (inhibitor of growth family member 2)
Species: Homo sapiens
Database: GTRD 20.06
Method: at least one ChIP-seq meta-cluster of the factor in the promoter, -1000 to +100 bp from the transcription start site

Bound genes (2):
HTR5A ING4
